Il6 (interleukin 6)
Mus musculus, TransmiR v3, literature

Regulated microRNAs, direction not stated (1):
- mmu-mir-223: feedback loop; PMID 22937006
